Organism: Macaca mulatta
Source: Gene Ontology annotations
Aspect: biological process
Evidence codes: IEA electronic annotation

Genes annotated directly: involved in, IEA (11):
MID1IP1, DNM2, FGA, CHMP4B, GPX4, CASQ1, FGB, CHMP2A, FGG, CASQ2, ORC4

Further genes annotated to more specific terms (64):
AIF1, AKAP9, ANG, ARPC2, ARPC4, CATIP, CCDC57, CCDC66, CEP192, CFAP100, CKAP5, CLASP1, CLASP2, COBL, CORO7, CPAP, DEF6, DIAPH1, DIAPH2, DIAPH3, FAM107A, FHDC1, GSN, HAUS2, HDGFL3,
LMOD2, MAP7D3, MAPRE1, MSRB2, MZT1, NDE1, NDEL1, NEDD1, NIN, PCNT, PRKN, RNF135, SLAIN1, SLAIN2, SSNA1, TPPP, TPPP2, TPPP3, TPX2, TRIM32, TRIM6, TTC17, TTLL3, TUBA4A, TUBB1,
TUBG1, TUBG2, TUBGCP2, TUBGCP3, TUBGCP4, TUBGCP5, TUBGCP6, UBE2K, UBE2S, VIL1, WAS, WASHC3, WASHC5, WASL

GO term: protein polymerization
The process of creating protein polymers, compounds composed of a large number of component monomers; polymeric proteins may be made up of different or identical monomers. Polymerization occurs by the addition of extra monomers to an existing poly- or oligomeric protein.
Identifier: GO:0051258
Synonyms: protein polymer biosynthesis; protein polymer biosynthetic process; protein polymer formation
Parent terms: is a protein-containing complex assembly
Child terms with annotated genes: free ubiquitin chain polymerization (6); actin filament polymerization (23); microtubule polymerization (35)
